MYRF (myelin regulatory factor) (part 2 of 2)
Homo sapiens, TFLink, small- and large-scale evidence

Targets, continued:
INTS5, BCL6, KIFC1, LONP1, NDUFS2, DEDD2, NXN, RNF146, FAM237A, SAE1, RPL3, DYNLT2B, CUL9, TAF4, SHF, ANTKMT, GUSB, MRGBP, PPP1R2, INIP, MEX3D, ERN1, MUL1, UQCC5, DIAPH1,
PLSCR1, GMPPB, IST1, BAIAP2L2, TARDBP, IKBKB, HOOK1, ZNF501, ZNF688, FIP1L1, CREBRF, EXO5, SOX18, CLN3, PRDM10, LYSMD4, ZNF593, KBTBD4, DENND4B, ACLY, ZFAT, NPPB, TACC3, VAMP1, MIB1,
MAT2B, DOK4, GOT1, TLE1, NPAS2, AHR, ZDHHC6, ZDHHC8, KLC2, NECTIN2, EFNB1, OPLAH, NICN1, SPOP, ZNF441, RPS27, ADSL, GOLT1B, IRF1, SNRNP70, RPL29, SUMO1, PBRM1, EPN3, TMC6,
MAD2L1BP, NCOR1, BAALC, PIM3, MRPS15, ECH1, DOC2A, CFAP54, PYCR2, WRAP73, DBP, TMEM256-PLSCR3, BANF1, DERPC, ELOVL1, BRD2, FGGY, SPON2, IQSEC1, ZNF398, LIMS1, IMPDH2, PCBD2, TMEM101, NUDC,
PPP4R3B, NRF1, ZNF432, H2BC4, RPS29, MKRN1, IMPA2, CERS5, DRAP1, GIGYF2, ZNF77, P4HB, RALGAPA1, ZW10, MDM2, SH2D3A, CEP95, EHHADH, TJP2, ABCA4, TOP3B, BAMBI, NID1, PDCD4, TOMM5,
MYSM1, MPZL1, TAFA5, YIPF1, STMN1, PAFAH1B3, ZMAT5, MAZ, TMEM248, STX1B, SKIDA1, NSMCE1, KLHL11, PSEN1, B4GALT3, ZFAND5, CASC3, MICAL3, LARP7, KLHL12, COMMD5, GTF2I, ZNF696, RPS3, PCSK1,
AAMDC, TMX4, AGMAT, RBM18, UBA52, NUP205, ADAM22, ANKRD36, RIF1, PPIL4, POC5, ZC3H7B, ATP6V1G2, MADD, RNF220, GSTM3, C2CD5, CLASRP, FZD9, PRPF40B, CLN8, XTBD1, MYO1C, KATNIP, ZNF19,
ARRDC2, SRRD, PAIP1, ODAD3, EXOSC7, H1-10, NAA40, ASB13, TAF1D, CAD, HP1BP3, TNS2, NOL7, MED31, NR1H3, ANKRD46, ZNF57, VAV2, SDAD1, SPTAN1, ABCB6, HMGN2, COA5, NCBP2, GTF3C5,
TM9SF3, NPM1, TUBG2, TRAP1, RNF111, SCARB2, GGACT, PRKD2, UQCR10, SPOCD1, CYB561D2, TAF3, PIH1D2, PFDN2, MFSD11, DENND2C, FOXJ2, ENTR1, ZNF274, CUL1, PPP1CA, SNRPB2, NME1, POLR1D, DHRS7,
IRF9, NEDD9, MTRFR, KDM2A, ARFGAP3, PHRF1, ZFYVE19, TRAPPC10, SLC35F2, TUBA1B, WDR90, TLE2, RRP15, SPATA6L, ZSCAN16, CALR3, DNAJC12, ATG2A, MKLN1, SRSF3, KIAA1586, XRCC2, TMCC1, PDE8A, NPLOC4,
TXNDC17, MSRB1, MATCAP1, SAAL1, RNF187, HSPA1B, ZNF775, YDJC, WDR24, RALGAPA2, MASTL, TOLLIP, CYP8B1, YJU2B, NOSIP, TMEM179B, ARHGAP18, SCAMP3, ZNF84, EBF4, SEMA4G, ACACA, MRPL57, SLIRP, SNU13,
GTF2H1, C18orf54, EBNA1BP2, SHH, SMARCC2, TAF10, MOK, WDR36, LUC7L2, CASD1, DPY19L4, VSNL1, LCAT, DHRS2, ZNF180, UBL5, COX4I1, PUM2, NEIL1, TOMM40, BACH1, RWDD2A, HIGD1A, RAB7A, SCAMP5,
ARSB, SYNE1, SPACA5, MEIS1, NLN, LGMN, SIRT1, ZNF451, GUK1, RXRB, MZT1, MARCHF4, SLC7A6, ACYP2, CLCN7, INTS1, TAF8, GTF2A1, PLLP, TENT4B, DUS4L, ALDH5A1, ACSL6, GPD1L, RAP2B,
COX8A, YTHDC2, B4GALT7, PHF8, PSEN2, KCTD14, METRN, FRMD8, S100PBP, PRICKLE3, KAT6A, PROCA1, MVK, COQ4, LPCAT1, INCA1, OGFOD3, PES1, ZC3H12A, RPH3AL, OXR1, DYRK1A, PLK2, PGP, ZBTB9,
PSMG2, SENP5, WDSUB1, SNX30, TBC1D4, ZSWIM6, PET117, BICRAL, ARHGEF39, MFF, PAPOLG, XPO6, PANK1, TMEM183A, UBE2J2, TRIM47, CDK14, PSMB5, OST4, CADPS, ZNF691, TAFA4, TOP1MT, DNAAF11, SUPT7L,
ZNF791, KPNA6, BMERB1, SOX12, GLMP, MIER3, ACAT2, RALGPS2, SLC3A2, ZNF184, DEAF1, COX11, CBX4, STC2, ETV4, FAM227B, WASHC2A, TBCC, KLHL22, HMGA2, MOSPD3, CYP2U1, PDE5A, AKTIP, ELL3,
TMED6, SNAI3, HSD11B2, PFDN4, OXSR1, CDK17, GNAO1, JMJD4, SLC51B, NUBP2, PSME4, TMEM69, FLCN, OARD1, CDC16, ZNF543, AGFG2, MMRN1, SLMAP, NSFL1C, ISM2, HAUS3, ALG10, RAB11A, MEAK7,
MED21, IER3, TMEM41A, TBC1D24, C8G, DCK, WTAP, FH, RANBP9, ELMOD2, EXOC3L1, ST3GAL3, FAM20A, CHDH, FOXP4, WDR82, DENND10, NUAK2, LMCD1, VMA12, PTRH1, AGXT, NET1, UGT2A3, TMED7,
VIP, RAB8B, COPZ1, TRADD, CKS2, SLC39A7, ST3GAL2, HEATR6, ZNF574, FAM107B, LYZ, LSM14A, C17orf100, GDF15, SOD2, DPP9, CREB3L4, HSPH1, NUDT4B, MAPK12, BAK1, SPHK1, PIWIL4, TRIP4, TDP2,
ARL6IP1, ZNF605, RPP21, TRIB1, EIF2B3, TMEM208, TATDN1, RPS14, ATAD2B, GSE1, COG1, TOMM22, PFDN1, PTRH2, RNMT, SNRNP25, C5orf24, PABIR2, ANO8, DYNC1LI1, RRM2, PDPR, ARHGAP32, SYT8, NEK3,
RNF7, CFAP57, MCEE, TSEN15, NDRG2, FLYWCH2, DCPH1, ZNF792, KIF14, TIGAR, RMDN2, NDUFAF3, SLC5A2, OSCAR, SFXN2, BLOC1S6, ARL4D, ALKBH8, H2BC3, ANKRD31, PDHB, EEIG1, CFDP1, BARD1, DTL,
EMC1, TJAP1, CLDN16, CARD10, NAA60, MRPL32, CACNA2D4, PGM3, ZNF16, GCFC2, VPS72, SMC3, SELENOW, COMMD9, NHSL1, JADE1, RPS15, ZNF749, INSR, H2AC11, CD164, NMNAT1, RAD18, CRY2, YARS1,
CTSH, RNF168, OGFOD2, HDAC4, NDUFA7, GPR176, KIN, IL5RA, MAFG, CHMP6, ZBTB17, RMND1, GIT1, MORN4, MECR, BHMT2, RAB24, RFNG, FBXO36, ASIC3, SNX25, STXBP5, ACO2, PLEKHA4, ATP6V0E2,
AGAP1, DUSP10, NUP153, SECISBP2L, PDGFB, PLEKHG2, GORASP2, CARF, C3, DHX30, ZFAND4, CAMP, HIP1, SDC4, MFAP1, TNRC6C, BPTF, STK17A, DDX46, PSMA7, FBXL16, RBFA, DIS3, OGT, GAN,
NDUFV1, TMBIM1, FAM117B, PRRG2, DNAJA2, XAB2, CLEC16A, TPD52L2, FMNL3, TFB2M, ARHGAP45, RGS14, PPAT, BICD1, CNST, GLT8D1, RHBDD2, PPIL6, SHC1, CHN2, ACBD4, MED15, ITSN1, CTXN2, KLHL28,
MRPL9, RIOK1, MAPK8IP1, CPTP, MAP3K3, LSG1, NEDD4L, SSBP3, NPIPA5, CMTM3, RPL22, SLC16A3, HNRNPC, FAM182B, HNRNPH1, LRCH4, PIGW, FAM229B, MCM8, YLPM1, SFI1, ATP6V1G2-DDX39B, MGAT5, TRPM4, UBALD2,
RUSC1, DDX31, IFT38, CYP4F11, SLC12A7, FAM135B, TAOK1, ALG10B, VSIG10L, TNRC6A, CYB5D2, DNAJB12, RPAP2, DBR1, RMND5A, ASXL1, TBC1D7, CNIH2, ANKRD34A, TGIF2, PNN, TGFBR3L, CTTN, G6PC3, PPP4R1,
SRRM3, ZNF655, H3C1, GNG4, PIGT, DPEP1, DEPP1, GPX3, HS3ST2, ERMP1, SANBR, FOSB, HNRNPUL2, AARS1, RPLP2, CPLANE2, PRCP, ZSCAN12, RPS7, IL11RA, NEK10, THAP7, SMG7, VAPB, PALM,
PRDX1, ADAM17, NUCB2, FGFR3, SOAT2, DNPEP, NXF1, DENND2B, RAB18, SPTBN1, LYST, ABCC6, ZNF782, DHRS1, METAP1D, PALS1, TEP1, GATAD2B, VWC2L, HMBS, LRRC8E, MED25, TMTC3, TMEM82, PLEKHN1,
COG6, TTC38, CAMLG, GLUL, SMARCAL1, SP3, CCDC107, GADD45A, ZKSCAN3, ARPC4-TTLL3, FZD4, GNAI3, TMEM39B, ACSL3, RCOR1, COPB2, STK11, GTF3C3, MAP2K1, AFG2A, PBX2, BCAP31, TBC1D16, TMEM64, GZF1,
CATSPERG, PSMD6, NFKBIA, OGDHL, NFE2L2, EVA1B, BTF3L4, SLC50A1, C1GALT1C1L, VAPA, BUD13, OAZ1, FOXO3, PLA2G12A, POGLUT1, FGD6, TRIM11, GOLGA6A, TXNRD1, PITRM1, NCK1, S100A11, LMBRD2, ELP1, GRM1,
NDUFS8, ZMYND8, UBFD1, DR1, RPS24, LMO7, THAP5, SLC7A11, STIM1, USP22, NNT, EPAS1, FMO5, OBSCN-AS1, E2F6, TTLL13, PECR, SRRM2, GDE1, TGOLN2, SLC25A4, PRKRA, APPL2, NOL4L, CDC25B,
RPS6KA1, STMP1, RPS10-NUDT3, ZNF766, CD276, EGLN2, PIGC, PLXNB1, RFC1, TRIM33, ZNF473, SF3B4, PFN2, POLD1, BORA, ZFP90, OTUB1, RAD52, RCN1, KRTDAP, AGO3, PLEKHM1, MROH1, ZNF644, MMP17,
ATF2, TATDN3, CCNC, ZNG1E, ID2, TICAM2, CCDC159, RPL7, WDR38, RBL2, LMNA, FABP5, SEC31A, REV1, YOD1, MSH5, TEX19, SEPTIN8, BCAT1, ARHGAP12, SLC38A2, PPP5C, EPM2A, USP8, TMEM44,
SMIM30, CRTC1, TRAF6, STIP1, C1QL1, HTR1A, HYCC2, MARCHF8, MBD3, RBM17, STK16, TWF2, ALDH4A1, CERS2, TRPV2, SERTAD2, DIXDC1, RANBP3, CDK19, DHX15, ZMAT2, CCDC51, EMID1, ANO7, AKR1C1,
ZNF600, COPS7B, ABHD12, IQCH, FTCD, NOMO3, CDC42EP2, NPDC1, RIMOC1, TMEM129, ZBTB21, USP6NL, ITGB4, RAD50, CDKN2AIP, POLN, STK25, C6orf132, TROAP, SEC24B, HIVEP2, AKAP10, PIK3IP1, PHF13, PIK3R2,
EPCAM, PSMD1, CHADL, TXNL4A, CSTF1, BMPR1A, POLR3B, TAMM41, ADAM15, HHATL, CLDN14, CEP76, ZNF496, STARD6, CWF19L1, CENPF, AAK1, RAB3GAP2, ZNF292, PPFIA3, CCND1, MRTFB, CASP3, CNNM4, ZMYND19,
KCNB1, TBC1D19, KBTBD6, ELF2, MAP1LC3B, KLLN, SEC23A, TXNDC9, CARMIL2, PHYHIPL, TSACC, MTDH, RGS5, ADAR, SRP54, SCD, PIP4P1, ATXN1, MRPS24, PRPF38A, KLHDC10, HMGCS1, ZNF652, ARHGAP5, BSG,
RPL32, IZUMO4, DNAAF9, CLN6, EIF5A, AP4E1, C19orf53, SPCS2, TIMM9, ZNF556, C3orf38, HMGN3, RELL1, SETD1A, GDAP1, COASY, TMEM169, EDC4, MPC2, ELAC2, ZNF629, SFPQ, BARHL1, MXD4, CAPRIN1,
ARHGDIA, ACTG1, LETMD1, RBMS1, CCDC77, MRPL1, GSN, NCOA3, MBNL1, PDSS1, TCP1, UBASH3B, SLC29A1, C12orf76, PXYLP1, MICU3, HTRA2, AP1B1, HACD3, SZRD1, RABIF, RPL13, ZNF616, CPSF4L, NUP37,
GRHPR, KAT7, ZNF385A, PCCB, ARSG, TUBB, KIF20A, RPS13, ZBBX, NIPSNAP2, GLI4, PPA2, CBR1, ZFAND2B, SPAG4, INO80C, MASP1, RECQL5, PRMT5, SGPL1, CCDC146, MEGF9, ADGRE3, RFXANK, POLM,
TRAPPC4, SULT1A2, CHFR, UBA6, KLHL24, SPATA12, IFT122, PPP1R12A, PPP2R5D, CPSF7, TCHP, ONECUT2, MOCS2, KPNB1, DZANK1, PROX1, ADCY7, RFPL2, SNRPC, UBALD1, LZTR1, BLZF1, RUSC2, SPG7, TCF25,
ATXN1L, GEMIN6, NDUFB3, KIF3B, NR1D1, AIDA, GBX2, ZGRF1, NOB1, IGF2R, PSMD11, LHFPL5, TCOF1, ZC3H6, GATA4, EPS8L2, SLC17A9, AKT1S1, TMA7, SF3A3, HDAC5, ATP5MF, SYNGR2, KCTD18, DPY30,
NKX2-1, ZNF524, GTF3C4, PPRC1, RARS2, C19orf38, CALM2, ARID5B, RBM48, FAM13A, KXD1, CFLAR, GEMIN7, HSDL2, POU6F1, ANP32A, NDUFS3, GNB5, MPV17L2, KLF7, VPS51, DCP1B, RPL17, ZNRD2, PHGDH,
UBE2D3, IFRD2, RPS4Y1, SYMPK, COX10, HOXB5, CBLB, CCDC106, CARNMT1, EDEM2, NPHP1, SMC5, ACAP3, EXOC4, SH3BP2, ATP2A2, APPBP2, PAICS, FOXO1, KDM1B, ZFP37, KLHL42, ORC5, TMEM59, GORAB,
DCUN1D4, RDH11, FAIM, EIF4H, AGBL5, DDX47, CRBN, PLEKHM3, ALCAM, GET3, AMD1, ZNF579, MTIF3, CTNNBL1, CKAP2, ACADVL, HDAC2, CTR9, IDH1, USHBP1, GLYCTK, LIMK2, TMEM42, C19orf73, PKD1L2,
DET1, METTL21A, CARD19, ORC2, TET3, TMEM216, ALYREF, NEU4, SERPINA11, RASGRF1, ZBTB35, RPEL1, TMEM181, MTFMT, DHX36, LGALS8, PRLR, PRKAR1A, XPNPEP1, CMTR2, TBCCD1, SLC23A1, NEU3, TTC1, MRPL17,
ANXA2, LIG4, PRLHR, MTHFD1, RPL34, TM9SF2, PFAS, ZC3HC1, TMEM254, MYO19, BET1L, FKTN, TFCP2, CD22, SRSF11, KIAA1958, LMNB1, NUDT19, SERHL2, NDUFA12, TREX1, ZDHHC3, ABCB9, GALE, ZNF516,
ARRB2, GABARAPL1, PTCD3, KCTD11, EP400P1, BPHL, CYRIB, MGA, KCNJ11, ZNF780B, COTL1, PDE4A, NOL3, MCOLN1, APOE, GAR1, PCNX4, ARID4B, ASGR2, SPATA2L, SGO1, RSRP1, LRRC14, POP4, CCDC14,
JMY, MOGS, MAGEH1, R3HDM2, SLC22A5, THOC3, DNTTIP1, CDV3, ETV2, RPS23, BTG3, S100A4, ACAD8, CORO7-PAM16, RPS15A, ZNF138, CIAO2A, TPP1, TMBIM6, NDC80, ATP5MC2, IL5, FKBP7, THAP12, SLC25A3,
TBX10, ZKSCAN1, PTGDS, TMEM38A, TXNDC12, PDCD2L, POLR2M, ESAM, SLC25A42, ANKFY1, HMGA1, STPG1, RPE, RO60, UCHL5, TRIR, WAC, RNF19A, NUDT4, SMNDC1, EFHB, GPR158, TSSK3, SETD3, SYN1,
RPS6KA5, CDKL3, COMMD3, TECR, YIPF6, PINK1, MGAT1, CDK9, ANKHD1, PHACTR4, EIF3H, MCMBP, VAMP3, UBE2J1, ZNF554, VPS36, CKLF-CMTM1, CLNS1A, ITFG1, TFB1M, MTHFD1L, TMEM205, PARP3, DPH5, ZBTB41,
ZNF28, CHERP, MZT2B, KBTBD2, RPS12, FBLN1, ARPC5L, GAPVD1, AP1AR, TMEM203, MAPRE2, MICU2, C2orf42, DDX24, ALPL, CCPG1, FAM204A, POLR1G, MTBP, CDCA4, ATP13A3, PPP2R1A, RHCE, FBXO31, INTS3,
POLR2H, WDR25, AFDN, TRIB3, YBX3, LACC1, ING4, BABAM1, PRR3, SIAE, MED28, MARCHF5, UNC80, SLC16A5, FADS1, BLOC1S1, HPS5, SAP18, CDKL4, RANBP6, PIGF, CD59, C22orf46P, ART4, KNSTRN,
ACSS3, DDX19B, ANLN, AKAP19, NR2F6, MAD1L1, FILIP1L, COX20, CLIP1, SPTY2D1, TECPR2, UBE2Z, FTL, PER2, NELFA, ZKSCAN5, FOXP1, SMC6, NFATC3, OTUD7B, HSD17B7, AP3S1, DMKN, TRIM65, ITPRIP,
EDEM1, PEDS1-UBE2V1, FTH1, AKR1B1, PRMT2, UQCRH, USP42, UBA1, ZKSCAN2, BUD31, MRPS14, CA11, TMEM87B, METTL23, ZHX1-C8orf76, ZFYVE9, SHLD2, GOSR2, NOP10, ARF6, RPL37A, NAA20, CCDC148, NKIRAS1, PPM1H,
UTP4, IGF2BP2, ANO10, DAGLA, RPL4, DAB1, WDR70, FOXRED1, DAGLB, LIN52, ZNF638, AURKAIP1, RPL28, NUDT3, FUS, RSU1, RBM12, SP6, ZCCHC7, SETMAR, CHMP3, SRP19, KIAA0586, HDGF, HSPA8,
SOCS7, TTC28, ZC3H14, SGCE, AMBRA1, PSMC1, KRI1, CPSF1, DTWD1, TRMT11, CD68, HEATR5A, PAIP2, ASPHD1, WDR3, TAS1R1, NAB1, IER2, ABHD5, SNX3, EPM2AIP1, RPL35A, UBB, WDR46, RMP64,
RSAD1, JUNB, GRAMD1A, TPI1, SOS2, ERAP1, YAP1, JSRP1, RRP9, CKS1B, SPOUT1, MPHOSPH9, CDK11B, SELENOT, CIMIP5, C8orf76, HOOK3, FUBP3, PRPF3, SPMIP6, SRPRA, STEAP1B, LRP12, ORC3, ZFHX2,
CCDC25, SEMA4C, RPS16, PPP1R37, METTL15, ZNF768, ZNF461, NME2, METAP2, PHIP, ZNF550, FBXW5, CFAP206, DHX33, DDX18, ASNSD1, VIPAS39, DDX5, ATP5ME, DRC7, ATAD1, PSMC2, TMEM179, MEMO1, DUSP12,
XKR9, ZNF823, DCAF5, HECTD2, SLC16A1, SRRM1, TMEM18, ACIN1, ADNP, TNPO1, GOLIM4, SIK2, TOB1, TRIAP1, ATXN7, PFN1, KRT8, NEK1, KLHL32, SOCS6, CHST13, GREB1, RABGEF1, NUDT22, CRYZL1,
ZNF445, AASS, RAB5A, CATSPERD, TINF2, PARK7, HAGH, DPP8, PCMTD1, ZNF20, PSMA2, MFAP3L, VOPP1, STEEP1, ASB1, MNAT1, UBC, GRIA2, HEXIM1, UCKL1, ADORA2A, SNRNP27, RANBP10, YPEL2, KBTBD3,
TMEM134, PRDX4, SLC35E2B, NDEL1, SLC2A14, DTX3L, PGGHG, CDCA5, ZNF526, POLR2J3, CBX2, PHF21A, DUS3L, GOLGA4, TMEM220, MC5R, PLD6, ZSCAN25, UFSP1, SLC20A2, JAML, PAK1, DDB1, GINM1, PRR14L,
ACAP2, UROD, RFX2, AP4M1, CEP162, TAOK3, TP53I3, CDC42SE1, ABCA7, RPS10, UBE2Q2, CTNNA1, PEDS1, APIP, ANKRD52, PLEKHG5, NCBP2AS2, ABR, KCNC3, SMPD1, AATF, SNX24, CENPS, TM4SF1, NABP2,
CCNT1, SNX18, LSM2, MARK2, ALAS1, TULP3, CILK1, CDC25C, WDR1, RAB3IL1, NDUFC2, SPACA9, CHRNB2, GLS2, COA1, TIMM21, MAN1A1, RECQL4, CCNY, SEC63, ZNF843, NANP, RBM28, CENPT, DCAF7,
DENR, GLRA1, BCAS2, AGAP3, USP40, TBC1D14, MLLT10, GPHRB, BPGM, SSU72, NCR3LG1, JRK, SLC4A1AP, HSP90AB1, WDR81, GFM2, VRTN, LSM11, CROT, RCC1, NQO2, SNAP47, EIF2B5, ABITRAM, TCERG1,
PRMT7, TPD52, SGK3, TXNRD2, CDK12, CCDC57, RASD2, KHSRP, MARS1, OBI1, RPUSD2, CTNNB1, PAXIP1, RRP1B, PPP1R3E, ATP5MC3, PTPRS, MACO1, LAMC1, MAP4K4, PAFAH2, CC2D1A, ST6GALNAC2, FOXN2, RRAS2,
HSP90B1, ATP6V0C, KANK2, PATL2, ZBED6, INPP5D, RPS28, XPOT, TRIM26, LRIG2, ANKRD1, ZNF784, BCAR1, CAPG, STAT6, CNPY4, ODAD4, SLC35B1, MICB, DNER, MORN1, DUSP5, ALKBH6, BIRC7, CAGE1,
LIN54, HBP1, KIAA0513, DHX9, BAHD1, APLP2, RPL38, ZNHIT2, SNAI1, TRIM74, NR2C1, PATZ1, STMN3, NT5DC3, SYNCRIP, KIF22, CHML, MCM9, SBF2, RPL26L1, PON2, WDR74, MRPL51, NOL10, APOA2,
SPOPL, ZSCAN2, MTLN, PPHLN1, PSMD3, ODC1, LRSAM1, ATP6V1E2, ALKBH1, UNC13A, AHSG, TOP6BL, VCF1, SS18L1, CAMTA1, AARS2, FAM169A, ZBTB4, KLF6, MED24, ZNF799, SCP2, AJM1, SEL1L, VPS16,
FRA10AC1, CEP20, UBE2K, EHD2, CPSF4, DNAJC19, ZFP1, ARMH1, PEX12, GTPBP6, PBX3, TSEN34, CD19, LCA5, SMARCD1, NDUFA3, EFHD1, TMEM141, WWP2, FGL1, SMAP2, ZBTB24, KCTD3, SLC19A2, TMEM165,
L3MBTL1, NPM2, BASP1, NOP9, FASN, ZFYVE27, CISD1, JMJD7, RPH3A, FAT1, TIMM44, PICALM, WDR91, LEO1, STAU2, RIC8A, PPM1G, ELMOD3, DNAJC8, PSMB1, BORCS8, INTS14, ZNF878, EPC1, CARS1,
PRELID1, WFS1, CALR, RABEP2, ZNF76, SELENOP, UBE2Q1, ALDH3B1, SYPL1, KCNQ2, CHMP4C, ERVK3-1, NCOA4, PJVK, SKA3, RAB5B, HNRNPA3, DHX35, ST3GAL1, SALL1, PRKCQ, PSCA, ACOT13, PKD2, CLDN12,
UBAP2, DNAJC4, TBC1D22A, IQCC, TTLL11, FANK1, DOK6, PHF7, ID1, NFKBIL1, SEPTIN10, DOLK, SPAG8, H2BC5, LMO1, TUBE1, PKLR, FKBP9, STOML2, ATP5F1A, RMDN1, SPA17, RSPH3, ZNF747, TYW3,
CYB5R4, HK2, GRPEL2, GPC6, RRM2B, KAT14, WNT2B, CDK18, FBRS, FBXO22, LIG1, ATF6, TMSB10, MAP4K1, ESPNL, RIOK3, CLN5, MTMR4, MARCKS, PPP6R2, ATP5F1B, PRKACB, PPP6R3, VRK2, DGUOK,
TNKS2, LRRC47, LIPA, SFT2D3, ESYT3, PPP3CB, TMEM65, RABEP1, PHKB, CHLSN, LHFPL4, ANO6, EPHB3, CYP2E1, KCNH1, POLR2C, APOH, TMEM9B, DDHD1, DAZAP1, DIDO1, RBM4, SOWAHC, NUP54, NKTR,
TNFRSF21, CDC40, GPR35, BBS9, NRBF2, G3BP1, DNAL1, ALG8, CNNM2, SQSTM1, RNF14, AKR7A2, TMED1, CAPN10, DMTN, ASCC2, TASOR2, AP3S2, RRM1, TDRD7, CLGN, ZNF503, ATF6B, SNUPN, COLEC11,
SLC9B1, ANAPC11, ZNF251, MMD, PDSS2, SMG6, TPMT, NHERF2, SYNJ2, CFAP43, ZNF778, UQCC6, RNF149, ZNF117, FBXO21, TMEM150B, EIF3M, DHCR24, ITGA7, LRRC42, TARBP1, SCYL3, SLC7A6OS, TOMM34, YTHDF1,
HMCES, APOA1, ITPR2, PNPLA8, H4C1, AMDHD2, IPMK, NIFK, TBC1D10B, SLC39A14, ING2, RNF213, HPN, RAB40B, PDCD6, SEC23IP, CMPK1, SLCO4A1, PTEN, KIF2C, FAM234A, ZNF30, DHFR, UPK3BL1, ILF2,
LPCAT4, GOSR1, SLC6A12, SESTD1, FKBP2, GNPAT, TRNAU1AP, MRPS35, SPIRE1, ZNF584, PHLPP2, ZSWIM7, PARP16, PODXL2, DCAF6, LRTOMT, NCOA7, EIF3B, ATP1B1, GFI1, ZHX1, GRB2, NUMB, EEFSEC, CRIP3,
OSGIN1, TMX3, C6orf62, CNBP, COQ8B, TDRD10, ZNF18, TFRC, H1-4, ZNF217, CEBPG, H3-3A, SLC9A5, MBD4, GSTO1, TRMT13, LANCL1, PUS10, XXYLT1, ZC3H7A, ANKMY2, GPBP1L1, BCAT2, HDDC3, MTA1,
TLL2, ENPP3, ATP5MC1, TMEM201, TTC9C, YRDC, LY6G5C, PABPN1, SLC25A10, RPL35, SUFU, GPX4, SIRT6, SRCIN1, AGFG1, ARAP3, PSPH, AURKA, ATAT1, BCAS1, CCT5, YAF2, NSUN5, JRKL, C17orf75,
SIAH1, BCAR3, PLPP5, SPEF2, NCKAP1, KIAA0753, GTPBP10, ENSA, ZNF280C, MAML1, TRIM39, LRIG1, POLR3A, LDHA, URB1, HEXD, NT5C3B, BCKDK, ASDURF, PGGT1B, SEMA6A, TSKU, INHBE, TNIP1, TMEM268,
SLC25A1, TRIM46, DCTD, SOX13, PSMD4, RPS26, PKIG, NOXA1, FAM234B, TRUB2, RFC5, HACD1, HSPE1, METTL4, LRCH3, PNMT, SLC16A13, CETN3, MAP3K13, NPC2, CAMK2B, KMT2C, HSPA9, PIGB, FOXA3,
CSNK2A1, TOMM20, SCGN, STXBP3, ST6GALNAC6, SMAD3, SERP1, SORBS3, SERPINA1, MTA2, KCTD9, CDK5RAP1, ZNF770, FIZ1, PC, TMEM94, KDM3A, TBC1D17, MCAM, HSPD1, ITGAE, UBE2I, FZR1, HIF1AN, AAGAB,
RSBN1, LOX, GPT, IPO9, NME7, KDM4A, PSMA3, OXSM, ZNF367, DDX3X, RAB27A, AMER3, L2HGDH, CCNK, WIPI2, UBAP1, TMEM222, EEPD1, CFAP97, PARPBP, ZDHHC2, SH2B1, GARRE1, CALM1, SLC38A12,
ANXA9, EFNB2, HRH3, LPIN1, ATIC, BEND6, PSMB6, ESCO1, CORO1C, AMBP, DSCC1, RNF19B, CYLD, ZNF223, AADAT, PPCDC, BACE1, SMIM12, SCAND3, DDX6, SUPT5H, POM121, ACAA2, ABCD1, IGF2BP1,
TSN, RPS5, KLB, STX16, SLC2A1, CDC42EP4, AFG3L2, RABL2B, PBK, FBXL9P, SEC62, SNX13, PDP2, SKA2, RHEBL1, RNF130, SFSWAP, HEY1, PCLAF, TBC1D20, POLR3F, AAAS, EIF5A2, FZD6, ICAM1,
DLC1, MAN2B1, PRPF8, DHX34, CITED2, ING1, PPP2R5B, ETFRF1, SLC4A2, YY1, SAMD4A, PPP1R13L, PPP1R16A, RPL18A, MED22, DCP1A, TOM1L2, NUMA1, RNF145, TMEM161A, CPS1, PIAS4, HES6, ZNF641, ERCC1,
SDHB, TKFC, TSTD3P, ZNF7, ZNF549, HMGN1, METTL9, PLCG1, RPS21, SENP2, IFTAP, KIF1C, UAP1, MOCOS, CCDC34, JAGN1, PTCD1, SFR1, TK2, AP3M1, MTTP, CXCL12, STAT1, TRIM28, CD160,
CCDC183, NDUFC2-KCTD14, GEN1, C14orf119, IL17RC, TRIM4, USP24, TMEM185B, EEA1, ANXA5, ACTN1, STAP2, TIGD2, DIABLO, SLC25A36, ASCC1, TAMALIN, FKBP1A, SUPT3H, AP3B2, PNPO, TMEM50B
